Invadopodia formation
Homo sapiens, miEAA, miRPathDB Reactome mature

microRNAs (2):
hsa-miR-200c-3p hsa-miR-33a-5p
